TC-71
Homo sapiens, Enrichr library DepMap CRISPR GeneDependency CellLines 2023

Set type: genes whose CRISPR knockout reduces the fitness of a cancer cell line
Resource: https://depmap.org/

Genes (472):
AARS2, ABCA4, ACACA, ACOT12, ACTR3C, ADAT3, AGL, AHCYL1, AIFM1, ALX3, AMPD1, AMY2A, ANKRD49, AP4B1, ARF1, ARF3, ARL4D, ARMC5, ARPC2, ASCC3, ASH2L, ASPM, ATAD5, ATP13A1, ATP23,
ATP2C1, ATP5PF, ATP5PO, BAP1, BCL10, BCL2L15, BCS1L, BET1, BLTP2, BMPR1A, BRCA1, BRCA2, BRD1, BRD2, BTAF1, BTBD9, C18ORF21, C1D, C1orf162, C1orf52, C9orf78, CACNB3, CAND1, CAPZA1, CCDC12,
CCDC22, CD101, CD2, CD58, CDIN1, CENPF, CEP152, CEP295, CEP44, CEP55, CEPT1, CERS2, CHCHD3, CIMAP3, CIT, CNOT2, CNOT9, CNPY2, COA3, COA5, COA7, COG2, COG4, COG7, COMMD2,
COMMD3, COQ2, COX10, COX4I1, COX5B, COX6B1, CPD, CPOX, CS, CSDE1, CSH2, CWC25, CXADR, CYC1, DCUN1D1, DDA1, DDI2, DDX1, DDX19A, DENND2C, DIPK1A, DNAI3, DNAJB6, DNLZ, DOLK,
DPH1, DPH5, DPH6, DPY30, EEF1A1, EEFSEC, EEIG2, EIF3K, EIF3L, EIF4E2, EIF4H, ELOF1, ENO1, ENPP2, ERAL1, ERCC6L, ETV6, EXTL2, F3, FAF2, FANCM, FARS2, FASN, FCGR1A, FLI1,
FNDC7, FRG2B, FURIN, GCSH, GET1, GET4, GFM1, GLMN, GLRX3, GLRX5, GNG5, GOLGA6B, GOLGA6D, GPI, H1-2, H2AC8, HEATR6, HEMK2, HID1, HIPK1, HNRNPR, HOXD13, HSD17B10, HSD17B12, HUS1,
IDH3A, IGF1R, IGSF3, IMMT, INTS4, IRS2, ISCA1, JMJD6, KAT7, KBTBD2, KCNA10, KCNC4, KCND3, KDM8, KIFC1, KMT2D, KRT8, KRTAP10-1, LAGE3, LARS2, LCE1F, LCE2C, LCMT1, LENG8, LIG1,
LIG3, LLPH, LPAR1, LRIF1, LRIG2, LRRC39, LSM12, MAB21L3, MAGI3, MAPKAP1, MARCHF5, MARCHF6, MARCHF9, MBTPS2, MCMBP, MED10, MED7, MEN1, METTL1, METTL17, METTL8, MICOS10, MICOS13, MIOS, MNT,
MOV10, MRE11, MRPL12, MRPL14, MRPL16, MRPL17, MRPL18, MRPL19, MRPL20, MRPL22, MRPL23, MRPL24, MRPL28, MRPL40, MRPL44, MRPL46, MRPL47, MRPL48, MRPL54, MRPL58, MRPL9, MRPS18B, MRPS25, MRPS26, MRPS27,
MRPS28, MRPS30, MRPS33, MRPS35, MRPS7, MRPS9, MT1HL1, MT1X, MT2A, MTF2, MTSS1, MYBPHL, MYG1, MZT2A, NAA35, NCSTN, NDE1, NDUFA13, NDUFA2, NDUFA6, NDUFB1, NDUFB4, NDUFB6, NDUFS2, NDUFS7,
NFRKB, NGF, NGLY1, NHLH2, NIPBL, NME6, NPM1, NR2C2AP, NRAS, NRDC, NSMCE1, NSMCE4A, NSRP1, NSUN4, NUP35, OLFML3, OR10A4, OR10H2, OR2L2, OR2L5, OR2T12, OR2T2, OR2V1, OR4K1, OR4N2,
OR4P4, OR51E1, OR51M1, OR5B3, OR5T2, OR7C1, OR7E24, OR7G2, OR8K5, ORC2, ORC3, OVGP1, PALMD, PARS2, PCNT, PDCD6IP, PDCL, PHGR1, PHTF1, PIGU, PIK3CA, PNKP, POLG, POLR2M, POU2F1,
PPA2, PPIH, PPM1J, PPME1, PRKRIP1, PRORP, PRPF39, PSRC1, PSTK, PTBP2, PTDSS1, PTGFRN, PTPN22, PYM1, QRSL1, RAB1A, RAB6A, RAB7A, RANBP1, RARS2, RBIS, RBM10, RBM12, RBM15, RCC1L,
RER1, REST, RFWD3, RGP1, RHOC, RICTOR, RNF139, RNF168, RNF19A, RPL13A, RPL15, RPL21, RPL23A, RPL35A, RPL36A, RPL6, RPL7L1, RPRD1B, RPRD2, RPS10, RPS2, RPSA, RPUSD4, RRN3, RTN4IP1,
RTRAF, RTTN, SCG5, SCYL1, SEC62, SEPHS2, SEPSECS, SIKE1, SINHCAF, SLC16A1, SLC16A4, SLC22A15, SLC25A1, SLC25A26, SLC25A51, SLC2A1, SLC30A7, SLC30A9, SLC38A2, SLC39A10, SLC44A3, SLC6A17, SLIRP, SMARCA4, SMARCC1,
SMG1, SNRPD3, SORT1, SPAG5, SPICE1, SPRR1B, SSBP1, STAG2, STEEP1, STRIP1, STT3A, STUB1, SUMO2, SUZ12, SYCP1, SYNCRIP, TADA2A, TAF13, TDP2, TEDC1, TEDC2, TEFM, TENT5C, THAP3, TIMM50,
TM9SF3, TMED5, TMEM41B, TMT1A, TPRKB, TRAPPC2L, TRIM45, TRIM8, TRMT10C, TRMT6, TRMT61A, TSFM, TSHB, TSLIG3B, TUBD1, TUBE1, TUFM, TWF1, TWNK, TXNRD1, TYW2, UBA5, UBC, UBE2A, UBE2G2,
UBE2K, UBE2V1, UBE3D, UBE4B, UBL4B, UCHL5, UFC1, UFM1, UGCG, ULK3, UNC50, UPF3B, UQCRB, UQCRQ, UROS, USP14, VANGL1, VDAC2, VEZT, VPS52, VPS53, VPS54, VTCN1, WARS2, WDR36,
WDR4, WDR44, WDR48, WDR59, WDR70, WDR73, WNT1, WSB2, XPR1, XRCC2, YEATS2, YME1L1, YTHDF2, YWHAZ, ZBTB7A, ZC3H10, ZEB2, ZFC3H1, ZNF587, ZNF622, ZNF658, ZRANB2
